# TDRD7

Organism: Homo sapiens
Source: miEAA, NPInter mature

microRNAs (24):
hsa-miR-1279, hsa-miR-1305, hsa-miR-130b-3p, hsa-miR-137-3p, hsa-miR-141-3p, hsa-miR-221-3p, hsa-miR-222-3p, hsa-miR-24-1-5p, hsa-miR-24-2-5p, hsa-miR-26a-1-3p, hsa-miR-26a-2-3p, hsa-miR-302f, hsa-miR-335-3p, hsa-miR-361-3p, hsa-miR-371a-3p, hsa-miR-424-3p, hsa-miR-4274, hsa-miR-448, hsa-miR-487a-3p, hsa-miR-494-3p, hsa-miR-495-3p, hsa-miR-605-5p, hsa-miR-630, hsa-miR-934
